Organism: Homo sapiens
Source: Enrichr library Virus-Host PPI P-HIPSTer 2020
Set type: human proteins that interact, or are predicted to interact, with a virus or viral protein
Resource: http://phipster.org/

Genes (22):
- NDUFA9 (NADH:ubiquinone oxidoreductase subunit A9)
- YWHAB (tyrosine 3-monooxygenase/tryptophan 5-monooxygenase activation protein beta)
- ARRB2 (arrestin beta 2)
- PAICS (phosphoribosylaminoimidazole carboxylase and phosphoribosylaminoimidazolesuccinocarboxamide synthase)
- PCNA (proliferating cell nuclear antigen)
- TK1 (thymidine kinase 1)
- BRCA1 (BRCA1 DNA repair associated)
- AHCY (adenosylhomocysteinase)
- SRC (SRC proto-oncogene, non-receptor tyrosine kinase)
- YWHAQ (tyrosine 3-monooxygenase/tryptophan 5-monooxygenase activation protein theta)
- PKM (pyruvate kinase M1/2)
- YWHAH (tyrosine 3-monooxygenase/tryptophan 5-monooxygenase activation protein eta)
- ARHGEF4 (Rho guanine nucleotide exchange factor 4)
- YWHAG (tyrosine 3-monooxygenase/tryptophan 5-monooxygenase activation protein gamma)
- ATM (ATM serine/threonine kinase)
- GRB2 (growth factor receptor bound protein 2)
- VCP (valosin containing protein)
- STAT1 (signal transducer and activator of transcription 1)
- YWHAE (tyrosine 3-monooxygenase/tryptophan 5-monooxygenase activation protein epsilon)
- SFN (stratifin)
- YWHAZ (tyrosine 3-monooxygenase/tryptophan 5-monooxygenase activation protein zeta)
- STAT3 (signal transducer and activator of transcription 3)

Set: Human gammaherpesvirus 4 BGRF1-BDRF1 protein (gene: LMP2)
